# positive regulation of gap junction assembly

Organism: Sus scrofa
Source: Gene Ontology annotations
Aspect: biological process
Evidence codes: IEA electronic annotation

Any process that activates or increases the frequency, rate or extent of gap junction assembly.

Genes annotated directly: involved in, IEA (4):
- ACE2 (angiotensin converting enzyme 2)
- AGT (angiotensinogen)
- IRX3 (iroquois homeobox 3)
- TBX5 (T-box transcription factor 5)

Identifier: GO:1903598
Synonyms: up regulation of gap junction assembly; up-regulation of gap junction assembly; upregulation of gap junction assembly
Parent terms: is a positive regulation of cell junction assembly; is a regulation of gap junction assembly
Regulates: positively regulates gap junction assembly
